# Ric3

Organism: Mus musculus
Source: miEAA, miRTarBase mature

microRNAs (10):
- mmu-miR-181a-5p
- mmu-miR-350-3p
- mmu-miR-290a-5p
- mmu-miR-362-5p
- mmu-miR-292a-5p
- mmu-miR-324-3p
- mmu-miR-703
- mmu-miR-19b-3p
- mmu-miR-149-5p
- mmu-miR-425-5p
